# Klf4 (mouse)

Organism: Mus musculus
Source: Enrichr library TRANSFAC and JASPAR PWMs
Set type: genes with a predicted binding motif of a transcription factor near the promoter
Resource: http://jaspar.genereg.net/html/DOWNLOAD/

Genes (163):
Rnf208 Pik3r1 Drap1 Rims3 Prss35 Rs1 4930563M21Rik Fxyd2 Foxf1 Slc8a2 Hif3a Or2y1 Foxh1 Smok3a Plppr4 Vamp7 Slc39a4 LOC547349 Nfic Gimap5 A230072E10Rik Spred2 Tc2n Odc1 Ezh1
Clcn1 Vmn2r53 Acaa1a Vmn1r234 Cdpf1 Mreg Sars2 Pik3ip1 Bnip5 4930526I15Rik Fam43b Cimap3 Chm Bdnf Maml2 Txk Paf1 Or2y15 Rabac1 Smok3b Cdc14b Mfap2 Slc22a21 Frs2 Rps12
Napg Snord116 Neu2 Lefty1 Glt1d1 Plk2 A930017M01Rik Irx3 Ccdc9b Rdh8 St7l Cst12 Rictor Mymk Emc6 Dhrsx Gid8 Tmprss2 Fis1 Naa25 F2rl1 L3mbtl1 Hoatz Bacc1 Pofut2
Lefty2 Rpp25l Scgb1a1 Eya4 Meox1 Guca2a Atp6v0a2 Pigv Hcn1 Entrep3 Nt5c2 Wnt9b Tnnc2 Lama1 Myh10 Mrgpre Ccl28 Sqor Tstd1 Cul4b Sec11a Pgls Trpc3 Eif4b Spsb2
Il10 Duox2 Vmn2r120 Gm11190 AW112010 Dnai2 Anapc15 Garin4 Plk1 Rp1 Nos2 Kpnb1 Snord116l1 Gadd45a Ston1 Padi3 Dnajc8 Bcar1 Vmn1r67 Tesk2 Pbxip1 Capza1 2210417A02Rik Sgk1 Snord116l2
Scart2 Tgm1 Lage3 Trub1 Slc39a14 Neto2 Rasal2 Atp6v1g3 Rragb Nek8 Slc29a1 Wiz Mucl2 Phospho1 Rai1 Gipr Best2 Prorsd1 Mmgt1 Padi1 BC053749 Vat1 Nnt Actl10 Pde8a
Rn4.5s Erp29 Il23r Tmprss3 Fbxw15 2310030G06Rik Or10u3 Lrfn2 Kidins220 H2-M3 Ccl7 Ash2l Rras
